# regulation of vascular associated smooth muscle contraction

Organism: Bos taurus
Source: Gene Ontology annotations
Aspect: biological process
Evidence codes: ISS sequence or structural similarity

Any process that increases the frequency, rate or extent of vascular smooth muscle contraction.

Genes annotated directly (1):
- ZDHHC21 (zinc finger DHHC-type palmitoyltransferase 21): involved in, ISS

Further genes annotated to more specific terms (4):
- CALHM5 (calcium homeostasis modulator family member 5)
- DOCK4 (dedicator of cytokinesis 4)
- MYLK (myosin light chain kinase)
- DOCK5 (dedicator of cytokinesis 5)

Identifier: GO:0003056
Synonyms: regulation of vascular smooth muscle contraction
Parent terms: is a regulation of smooth muscle contraction; is a regulation of vasoconstriction
Regulates: regulates vascular associated smooth muscle contraction
Child terms with annotated genes: negative regulation of vascular associated smooth muscle contraction (2); positive regulation of vascular associated smooth muscle contraction (1); regulation of artery smooth muscle contraction (1)
